Set: 19399471-Table1
Species: Homo sapiens
Database: Harmonizome dataset GeneSigDB Published Gene Signatures
Study: PMID:19399471
Link: http://genesigdb.org/genesigdb/signaturedetail.jsp?signatureId=19399471-Table1
Set type: PubMedID
Association: gene-PubMedID associations by PubMedID of publication reporting gene signature
Measurement: association by data aggregation

Genes (37):
DEDD, PLA2G2E, CHRDL1, SCUBE2, UBE2E3, NIP7, C12orf43, DECR2, DDX50, TXNIP, EFHD2, RLIG1, CYLC1, CCL16, HSPA14, SLC24A1, NLK, SLC39A7, WIPF1, AGGF1, NT5E, AVEN, C1QB, SH2B1, THBD,
BIN1, MS4A12, ZNF230, PGM1, GTPBP2, MOB3B, MRPL16, MADCAM1, DTX4, RIOX2, AXL, NF1
